Organism: Rattus norvegicus
Source: miEAA, miRWalk GO mature

microRNAs (13):
- rno-miR-30a-5p
- rno-miR-124-3p
- rno-miR-29a-3p
- rno-miR-29b-3p
- rno-miR-24-3p
- rno-miR-335
- rno-miR-29c-3p
- rno-miR-497-5p
- rno-miR-212-3p
- rno-miR-132-3p
- rno-miR-290
- rno-miR-298-5p
- rno-miR-214-3p

microRNA set: GO0001948 glycoprotein binding
